# heme binding

Organism: Homo sapiens
Source: Gene Ontology annotations
Aspect: molecular function
Evidence codes: EXP inferred from experiment; IBA biological aspect of ancestor; IC inferred by curator; IDA direct assay; IEA electronic annotation; IMP mutant phenotype; ISS sequence or structural similarity; NAS non-traceable author statement; TAS traceable author statement

Binding to a heme, a compound composed of iron complexed in a porphyrin (tetrapyrrole) ring.

Genes annotated directly (67):
- DGCR8 (DGCR8 microprocessor complex subunit): enables, IDA PMID:24449907; IDA PMID:24910438; IEA
- BACH1 (BTB domain and CNC homolog 1): enables, NAS PMID:21555518
- CYP27A1 (cytochrome P450 family 27 subfamily A member 1): enables, IDA PMID:9660774; IEA
- CYB561D2 (cytochrome b561 family member D2): enables, IDA PMID:19734123; IBA; IEA
- TBXAS1 (thromboxane A synthase 1): enables, IDA PMID:11097184; IEA
- CBS (cystathionine beta-synthase): enables, IMP PMID:18776696; IDA PMID:24515102; EXP PMID:29410458; IDA PMID:7929220
- NOX3 (NADPH oxidase 3): enables, ISS; IEA
- STEAP4 (STEAP4 metalloreductase): enables, IDA PMID:30337524
- SDHD (succinate dehydrogenase complex subunit D): enables, ISS; IBA
- HCCS (holocytochrome c synthase): enables, IDA PMID:23150584
- ABCB6 (ATP binding cassette subfamily B member 6 (LAN blood group)): enables, IDA PMID:17006453; IDA PMID:33007128; IBA
- THAP4 (THAP domain containing 4): enables, IMP PMID:21387410
- PTGES2 (prostaglandin E synthase 2): enables, ISS
- NOX4 (NADPH oxidase 4): enables, TAS PMID:10869423; IDA PMID:25062272
- COX15 (cytochrome c oxidase assembly factor COX15): enables, TAS PMID:26940873
- NOS3 (nitric oxide synthase 3): enables, IDA PMID:7488039; IEA
- ALB (albumin): enables, EXP PMID:20705604; EXP PMID:36979511
- CYP2R1 (cytochrome P450 family 2 subfamily R member 1): enables, IDA PMID:18511070; IEA; IBA
- CYP11B1 (cytochrome P450 family 11 subfamily B member 1): enables, IC PMID:2256920; IEA
- CYP19A1 (cytochrome P450 family 19 subfamily A member 1): enables, IDA PMID:19129847; IEA
- CYP46A1 (cytochrome P450 family 46 subfamily A member 1): enables, IDA PMID:18621681; IDA PMID:20667828; IDA PMID:23288837; IEA; 1 more
- HRG (histidine rich glycoprotein): enables, IDA PMID:678554
- STEAP3 (STEAP3 metalloreductase): enables, IDA PMID:26205815
- NR1D1 (nuclear receptor subfamily 1 group D member 1): enables, IDA PMID:18006707
- CYBB (cytochrome b-245 beta chain): enables, IMP PMID:9774399
- DUOX1 (dual oxidase 1): enables, IDA PMID:33420071; IEA; ISS
- CYP1A2 (cytochrome P450 family 1 subfamily A member 2): enables, IDA PMID:17311915; IEA
- RSAD1 (radical S-adenosyl methionine domain containing 1): enables, IDA PMID:29282292
- CAT (catalase): enables, IDA PMID:10656833; IDA PMID:11134921; IEA; IBA
- EIF2AK1 (eukaryotic translation initiation factor 2 alpha kinase 1): enables, ISS; IEA
- PGRMC2 (progesterone receptor membrane component 2): enables, IDA PMID:28111073; IEA
- CYP2E1 (cytochrome P450 family 2 subfamily E member 1): enables, IDA PMID:18818195; IEA; IBA
- HEBP2 (heme binding protein 2): enables, IBA
- CYP11A1 (cytochrome P450 family 11 subfamily A member 1): enables, IDA PMID:21636783; IEA
- CYB5B (cytochrome b5 type B): enables, IDA PMID:20861021; IEA; IBA
- CYP24A1 (cytochrome P450 family 24 subfamily A member 1): enables, TAS PMID:8506296; IEA
- CYCS (cytochrome c, somatic): enables, TAS PMID:9515723; IEA
- KCNH7 (potassium voltage-gated channel subfamily H member 7): enables, IDA PMID:32723862
- CYP2A6 (cytochrome P450 family 2 subfamily A member 6): enables, IDA PMID:16086027; IEA; IBA
- CYP2D6 (cytochrome P450 family 2 subfamily D member 6 (gene/pseudogene)): enables, IDA PMID:16352597; IEA; IBA
- CYP2B6 (cytochrome P450 family 2 subfamily B member 6): enables, IDA PMID:20061448; IEA; IBA
- HEBP1 (heme binding protein 1): enables, ISS; IBA
- PTGIS (prostaglandin I2 synthase): enables, IDA PMID:17020766; IDA PMID:18032380; IEA
- PXDN (peroxidasin): enables, IDA PMID:18929642; IEA
- PGRMC1 (progesterone receptor membrane component 1): enables, TAS PMID:25390692; IDA PMID:26988023; IDA PMID:27599036; IEA
- CYP1B1 (cytochrome P450 family 1 subfamily B member 1): enables, IDA PMID:21147782; IEA
- CYP51A1 (cytochrome P450 family 51 subfamily A member 1): enables, IDA PMID:20149798; IEA
- SDHC (succinate dehydrogenase complex subunit C): enables, ISS
- CYP2A13 (cytochrome P450 family 2 subfamily A member 13): enables, IDA PMID:17428784; IEA; IBA
- TDO2 (tryptophan 2,3-dioxygenase): enables, IDA PMID:27762317; IDA PMID:28285122; IEA; IBA
- STC2 (stanniocalcin 2): enables, IDA (has input hemin) PMID:22503972
- FLVCR2 (FLVCR choline and putative heme transporter 2): enables, IDA PMID:20823265; IDA PMID:32973183; IBA
- CYP17A1 (cytochrome P450 family 17 subfamily A member 1): enables, IDA PMID:22266943; IEA
- CYP11B2 (cytochrome P450 family 11 subfamily B member 2): enables, IC PMID:2256920; IDA PMID:23322723; IEA
- HMOX2 (heme oxygenase 2): enables, IBA
- CYP2C19 (cytochrome P450 family 2 subfamily C member 19): enables, IDA PMID:23118231; IEA; IBA
- JAK2 (Janus kinase 2): enables, IDA PMID:21036157
- SRC (SRC proto-oncogene, non-receptor tyrosine kinase): enables, IDA PMID:21036157
- NOX5 (NADPH oxidase 5): enables, NAS PMID:11483596
- FLVCR1 (FLVCR choline and heme transporter 1): enables, IBA
- CYP26A1 (cytochrome P450 family 26 subfamily A member 1): enables, NAS PMID:9228017; IEA
- STEAP1 (STEAP family member 1): enables, IDA PMID:32409586
- CYP26B1 (cytochrome P450 family 26 subfamily B member 1): enables, NAS PMID:10823918; IEA
- SLC48A1 (solute carrier family 48 member 1): enables, IDA PMID:18418376; IBA
- HMOX1 (heme oxygenase 1): enables, IDA PMID:17915953; IBA
- AMBP (alpha-1-microglobulin/bikunin precursor): enables, IDA PMID:11877257
- CYP21A2 (cytochrome P450 family 21 subfamily A member 2): enables, IDA PMID:25855791; IEA; IBA

Genes annotated directly: enables, IEA; IBA (23):
CYB5A, CYB5R4, CYGB, CYP2A7, CYP2C18, CYP2C8, CYP2C9, CYP2D7, CYP2F1, CYP2J2, CYP2S1, CYP2U1, CYP2W1, HBA1, HBB, HBD, HBE1, HBG1, HBG2, HBM, HBQ1, HBZ, SUOX

Genes annotated directly: enables, IEA; ISS (5):
GUCY1B1, NOS1, NOS2, PTGS2, PXDNL

Genes annotated directly: enables, IEA (46):
- CYP4F8 (cytochrome P450 family 4 subfamily F member 8)
- GUCY1A1 (guanylate cyclase 1 soluble subunit alpha 1)
- CYP4A11 (cytochrome P450 family 4 subfamily A member 11)
- CYP7A1 (cytochrome P450 family 7 subfamily A member 1)
- GUCY1B2 (guanylate cyclase 1 soluble subunit beta 2 (pseudogene))
- PTGS1 (prostaglandin-endoperoxide synthase 1)
- FA2H (fatty acid 2-hydroxylase)
- CYP7B1 (cytochrome P450 family 7 subfamily B member 1)
- CYP4F2 (cytochrome P450 family 4 subfamily F member 2)
- CYP4X1 (cytochrome P450 family 4 subfamily X member 1)
- IDO2 (indoleamine 2,3-dioxygenase 2)
- IDO1 (indoleamine 2,3-dioxygenase 1)
- ADGB (androglobin)
- CYP3A7 (cytochrome P450 family 3 subfamily A member 7)
- MT-CO1 (mitochondrially encoded cytochrome c oxidase I)
- TPO (thyroid peroxidase)
- CYP39A1 (cytochrome P450 family 39 subfamily A member 1)
- CYP26C1 (cytochrome P450 family 26 subfamily C member 1)
- CYP3A4 (cytochrome P450 family 3 subfamily A member 4)
- GUCY1A2 (guanylate cyclase 1 soluble subunit alpha 2)
- CYP4V2 (cytochrome P450 family 4 subfamily V member 2)
- MPO (myeloperoxidase)
- NGB (neuroglobin)
- CYP2G1P (cytochrome P450 family 2 subfamily G member 1, pseudogene)
- CYP4F22 (cytochrome P450 family 4 subfamily F member 22)
- CYP4B1 (cytochrome P450 family 4 subfamily B member 1)
- CYP4F12 (cytochrome P450 family 4 subfamily F member 12)
- CYBA (cytochrome b-245 alpha chain)
- CYP3A5 (cytochrome P450 family 3 subfamily A member 5)
- CYP20A1 (cytochrome P450 family 20 subfamily A member 1)
- CYP8B1 (cytochrome P450 family 8 subfamily B member 1)
- CYP1A1 (cytochrome P450 family 1 subfamily A member 1)
- MB (myoglobin)
- CYP27C1 (cytochrome P450 family 27 subfamily C member 1)
- CYP4F11 (cytochrome P450 family 4 subfamily F member 11)
- CYC1 (cytochrome c1)
- CYP4Z2P (cytochrome P450 family 4 subfamily Z member 2, pseudogene)
- CYP4Z1 (cytochrome P450 family 4 subfamily Z member 1)
- EPX (eosinophil peroxidase)
- CYP4A22 (cytochrome P450 family 4 subfamily A member 22)
- CYP27B1 (cytochrome P450 family 27 subfamily B member 1)
- DUOX2 (dual oxidase 2)
- LPO (lactoperoxidase)
- CYP3A43 (cytochrome P450 family 3 subfamily A member 43)
- CYB5D2 (cytochrome b5 domain containing 2)
- CYP4F3 (cytochrome P450 family 4 subfamily F member 3)

Identifier: GO:0020037
Synonyms: haem binding
Parent terms: is a tetrapyrrole binding
